# O-phospho-L-serine:2-oxoglutarate transaminase activity

Organism: Saccharomyces cerevisiae S288C
Source: Gene Ontology annotations
Aspect: molecular function
Evidence codes: EXP inferred from experiment; IBA biological aspect of ancestor; IEA electronic annotation; IMP mutant phenotype; RCA reviewed computational analysis

Catalysis of the reaction: O-phospho-L-serine + 2-oxoglutarate = 3-phosphonooxypyruvate + L-glutamate.

Genes annotated directly (1):
- SER1 (O-phospho-L-serine:2-oxoglutarate transaminase): enables, EXP PMID:1326413; IMP PMID:8017107; IEA; IBA; 2 more

Identifier: GO:0004648
Synonyms: O-phospho-L-serine:2-oxoglutarate aminotransferase activity
Parent terms: is a transaminase activity
